Glycogen storage disease due to muscle phosphofructokinase deficiency
Homo sapiens, Orphanet rare diseases and associated genes

A rare form of glycogen storage disease (GSD) characterized classically by exertional fatigue and muscular exercise intolerance. It occurs typically in childhood and adolescence.

Identifier: ORPHA:371
Parent terms: is a Glycogen storage disease; is a Muscular glycogenosis; is a Hemolytic anemia due to a disorder of glycolytic enzymes

Associated genes (1):
- PFKM (phosphofructokinase, muscle): disease-causing germline mutation(s)
